Organism: Homo sapiens
Source: Enrichr library Rummagene transcription factors
Set type: gene sets mined from supplementary tables of open-access papers
Resource: https://rummagene.com/

Genes (35):
AFAP1L1 HNRNPA1L2 ACTA1 GPANK1 HNRNPA1L3 HNRNPA1 SCARF1 CLEC5A BIK PIK3C3 DENND2C KCNV1 CA12 CPNE3 DDX6 TNK1 NFATC4 MSL1 TAAR1 GSTO2 IL1R2 BPIFC CDH18 AJUBA ACAP3
SHB CCNG1 OR1I1 IGFLR1 ACKR4 ATP12A CCDC63 ADORA3 DUSP9 GJB6

Gene set: PMC10243915-uxad037 Suppl Supplementary Table S1B-Table s3b.pdf-291-ZFP64 ZFP64
Study: PMC10243915
